Organism: Homo sapiens
Source: ChEA3 tissue library, fibroblast
Content: genes co-expressed with the factor in samples of this tissue

Co-expressed genes (300):
NXPH1, TRDC, POU3F2, RGS8, SYNPR, ADGRL3, CHL1, FABP7, CLEC18B, LIPG, MCHR1, UNC5D, SLC1A3, NPY5R, POPDC1, CTNND2, GOLGA7B, DPYSL3, LAMP5, PLCH1, ALK, NELL1, CRB2, RBP1, PIPOX,
CELSR2, WSCD1, ASCL1, ADORA1, ST8SIA5, GFAP, FXYD6, RGS6, ENTPD2, ENC1, PTPRD, DDR1, CACNG4, FREM2, RHBDL3, CALCRL, FABP5P7, IGSF3, KCNIP1, SCG2, EDNRB, EFNB2, SYTL5, PCDHA2, NKX6-1,
KCNK9, QRFPR, SEMA5B, TRDV2, RIPPLY1, EPHA3, PMEPA1, GPM6B, SEZ6L, VGLL2, FABP5, CRABP1, SULF2, SLC25A18, CEMIP2, GRIK3, PCDHB5, SORBS1, GALNT17, NPY2R, NECTIN1, LMO2, NEFL, LRIG1, VANGL2,
GPRC5B, NES, CELSR1, RP11-1081M5.3, POU3F4, NPY1R, SOX2, SERPINA5, MLC1, KCNE4, CADM4, EXTL3, HIP1, CHRM3, GAP43, NETO2, CDH2, PLXNA4, QKI, NPS, ATP1A1, MGAT5B, SALL1, SORL1, MAP7,
ADAMTS15, PTPRZ1, GRIK5, MEX3A, ZNF423, KDR, FZD3, LRATD2, DENND11, PREX1, SLC16A1, GDPD2, KCNJ10, ZIC3, FGFR2, RCOR2, ATP1B2, GOLM1, AC027612.4, TRIB2, LRP8, SESN3, CBX2, VASH1, SPTBN2,
ADGRA3, GPC4, KIF5A, B4GALNT3, ST6GALNAC3, PREP, NUP210, PCDHGA3, COLGALT2, PROKR1, PROM1, FAM168A, DAG1, AIF1L, TMEM255A, ECEL1P1, KLHDC8A, LAMA5, C1QTNF6, RNF44, NOTCH1, SMO, DGAT2L6, REC8, CACNA2D2,
CLDN6, TOX3, PTGFRN, SMARCD1, IGSF9B, NRARP, PALM3, NMRK2, SLC16A9, CACNG7, MARCKSL1, SORBS2, PCDHA12, SOX13, GRB10, LARGE2, GLDC, CNMD, SLAIN1, CACHD1, ADGRG1, PRSS8, COL26A1, FAM181A, GPR27,
LSR, SPP1, PATZ1, ALPL, LHFPL4, SMIM10L2A, TJP3, RCC2, CGN, PARP1, MYCN, LINGO1, FRAT2, CFI, LRRN1, B4GALNT4, PRR36, DCC, MYO5B, LRRC4B, IGF2BP3, ZMYM3, TMEM114, IGLON5, S100B,
SALL2, FXYD6-FXYD2, RAC3, HNRNPA1, ANP32A, CHODL, VRTN, WNK2, TENT5B, CELSR3, SH3BP4, TNC, SYT6, GPC3, TMTC4, IQGAP2, KCNQ2, TUBB2B, OGDHL, FEZF1, CPVL, PODXL, PBX2, ZIC2, IGDCC3,
ACSS3, CDH1, SINHCAF, ACTN3, GDF3, PRDM14, TNFRSF8, DSG2, AUTS2, TMEFF1, PCDH1, F11R, UGT3A2, RP11-356O22.4, CACNG5, ZNF436, RIMS4, CDC42BPG, SMPDL3B, DENND1C, NMU, NLGN4X, ARAP3, ADCY1, DLG3,
SBK1, KCNK5, KRTAP8-2P, YBX2, PRPH, KIF26A, C2CD4C, CYP2S1, SPINT1, MMP15, PFKFB3, ADRA2B, LPCAT1, PHC1, UNG, STK26, ZBTB12, ZSCAN10, COL9A3, SEMA4B, GPC2, SLC22A23, ADCY2, CD24, N4BP3,
PRKCG, SYNGAP1, CAMKV, CDH4, HYOU1, HCN4, AGPAT5, ERBB2, COBL, PLEKHG1, MBTD1, LONRF2, KHDRBS1, PDPN, DBNDD1, EPHA1, SDK1, AP1M2, CHST4, LY6L, CLEC18A, RP11-544M22.13, WDR6, TMEM125, PROK2

Transcription factor: SOX21 (SRY-box transcription factor 21)
